Organism: Homo sapiens
Source: Harmonizome dataset TISSUES Text-mining Tissue Protein Expression Evidence Scores
Set type: tissue
Association: protein-tissue associations from automated text-mining of biomedical literature
Measurement: association by text-mining

Genes (69):
FSHR, CYP11A1, HOXA7, KHDC3L, CBY1, NR5A1, STAR, HRAS, GDF9, FDX1, FST, SFPQ, INHA, EPHA8, DGAT2L6, ACVR1B, SCP2, BMP15, GJA1, FOXL2, PRKG2, PHB1, DLX6, RGS16, TXN2,
SMAD2, IGF1, EPHA5, PROK1, CHRM1, PRDX3, COL4A1, CYP19A1, FZD4, EPHA3, GZMB, SMAD6, GCLM, TFPI2, ACVR2A, NR5A2, PCSK6, TP53, RGS2, EFNA5, AMH, GATA4, PTBP1, AKT1, NPC1,
BMP7, DLX5, ADIPOR2, TXNRD2, MDM2, PAPPA, CEBPB, AHR, FN1, CPE, PNPLA2, SREBF2, HSD3B1, CREM, STS, ADIPOR1, GCLC, BMPR2, NCOA1

Set: granulosa cell line
